ZNF408 (zinc finger protein 408)
Homo sapiens, ChEA3 tissue library, circulatory

Content: genes co-expressed with the factor in samples of this tissue

Co-expressed genes (300):
NOC4L, KPTN, ADRM1, TMEM222, TRMT61A, RNF126, CCDC137, SLC66A1, ARHGAP39, ZNF777, DOHH, MRPL38, DNTTIP1, SNX8, ATXN7L2, RCE1, EMC9, UBE2J2, GPATCH3, MCAT, DDX28, YDJC, FBXL6, MRPS2, C1orf159,
GFER, F12, ZNF593, ZNF335, CLUH, BOP1, MRPL12, SMYD5, PPP1R16A, DPH2, PFN1, HSPBP1, ATAD3A, SLC25A39, RRP9, KLF16, CCDC22, BRMS1, MRPL4, RRP1, PEMT, NOC2L, FAM174C, RPUSD1, C1QTNF12,
DECR2, AURKAIP1, MIIP, ECE2, GPKOW, MRGBP, PUSL1, UCK1, ACD, SPOUT1, SPATA2L, CNIH2, MRPL28, TMUB1, THAP4, KTI12, POLR2E, KATNB1, GET4, RHBDD2, CHMP1A, PRR22, PDRG1, MYG1, RBM42,
ADISSP, ZNF787, TMEM11, PEX14, WASH7P, SLC52A2, C19orf47, STK11IP, NSMF, OGFR, ITPA, FAM86C1P, GALR2, BCL7B, RASSF7, PRICKLE3, FBXO17, ROPN1L, TRAF4, SIRT7, PDF, AXIN1, ZNF837, SIRT6, PIERCE1,
SAC3D1, EOLA2, FAM110A, DGCR6L, NUDC, VPS4A, SLX9, HOXB9, PHC2, PES1, PSCA, PUF60, CTU2, C19orf48P, DDN, LRFN4, ENTR1, CNPPD1, EBI3, MECR, TBC1D25, MRPS12, TTC9B, EMC8, NSFL1C,
TENT5B, RNPS1, RELB, HRAS, GRK6, BCL2L12, SDF2L1, ZGPAT, ADPRS, ZNF598, DEF8, GLTPD2, MRPS34, BSG, ZNF707, PTGES2, ATG4B, NOP2, ZDHHC18, NFKBIB, FAM209A, SGTA, ERI3, PPFIA3, CYC1,
DNAAF3, CEP131, EIF6, TOMM40, DHX34, TSEN54, LAGE3, PPCDC, SLC39A3, LRFN1, GUCA1B, STRA13, ZNF628, CXXC1, ZMYND19, BYSL, PAXX, R3HDM4, PYCR3, RALY, ARMC7, WDR45B, SLC4A2, YJU2, PDXP,
LRWD1, LRRC14, TRIP10, AAMP, CCDC124, PAM16, DDX54, GNB2, ENKD1, NOL12, SDHAF1, RHOD, EMC6, GPRIN1, PEX16, GPR3, ELFN2, DNAJC11, TMEM191B, ATAD3B, ATP5F1D, IRAK1, RBM38, MAD2L2, MTG2,
SLC25A10, RPL8, ENDOG, PPM1J, ADCK5, TIGD3, RPS19BP1, CCNO, HSD17B10, CFAP410, SART1, PMPCA, DUS1L, EXOSC5, CTNNBL1, NRG2, DLL3, SCAMP3, ZNF296, KLHL17, MBLAC1, FBXO41, PDCD2L, UBAC1, WRAP73,
MRM3, PISD, MRPL37, STK32C, CCNE1, PKP3, TMEM86B, C6orf136, WRAP53, GNB1L, BBLN, CNFN, SLC66A2, NTMT1, ZDHHC12, TSEN34, MYBBP1A, NCAPH2, RHOV, NDUFB11, SNAPC4, INTS11, NOB1, ZFPL1, TIMM17B,
ADAT3, ARTN, CLPTM1L, CD320, ASCC2, SCO2, RHOT2, MLF2, POMGNT2, UQCRC1, PLEKHM2, FPGS, METTL1, ALKBH2, MDH2, MT1JP, TMCO4, BORCS8-MEF2B, CYP27B1, EXOSC4, TMEM54, PRPF6, AIMP2, TRAP1, TMEM160,
RPS6KA4, UTP4, APRT, PRKRIP1, TPRN, SYNGR3, DDX27, U2AF2, MT2A, E4F1, OTUB1, ZNF511, ECHS1, TOP1MT, POLDIP2, MRPL49, CD70, COMTD1, NELFB, C8orf33, TRIM11, GRWD1, PPAN, VARS1, TAF6
